Organism: Danio rerio
Source: Alliance of Genome Resources disease annotations
Evidence codes: IEA electronic annotation

Associated genes (3):
- vapa (VAMP (vesicle-associated membrane protein)-associated protein A): implicated via orthology, IEA based on Vap33 (Dme)
- vapal (VAMP (vesicle-associated membrane protein)-associated protein A, like): implicated via orthology, IEA based on Vap33 (Dme)
- vapb (VAMP (vesicle-associated membrane protein)-associated protein B and C): implicated via orthology, IEA based on VAPB (Hsa), Vap33 (Dme)

Disease: autosomal dominant adult-onset proximal spinal muscular atrophy
A spinal muscular atrophy characterized by adult-onset of slowly progressive, proximal muscular weakness with fasciculations and absent/hypoactive deep tendon reflexes, without bulbar or pyramidal involvement that has material basis in heterozygous mutation in VAPB on 20q13.
Identifier: DOID:0111194
Synonyms: autosomal dominant adult-onset proximal SMA; autosomal dominant late-onset spinal muscular atrophy, Finkel type; Finkel disease; Finkel Late-Adult Type SMA; SMAFK; SPINAL MUSCULAR ATROPHY, LATE-ONSET, FINKEL TYPE
Parent terms: is a spinal muscular atrophy
